# PRAMEF9

Organism: Homo sapiens
Source: miEAA, miRTarBase mature

microRNAs (14):
- hsa-miR-10b-3p
- hsa-miR-1250-3p
- hsa-miR-181a-5p
- hsa-miR-181b-5p
- hsa-miR-181c-5p
- hsa-miR-181d-5p
- hsa-miR-3942-3p
- hsa-miR-4262
- hsa-miR-4305
- hsa-miR-5100
- hsa-miR-517-5p
- hsa-miR-5684
- hsa-miR-6777-3p
- hsa-miR-892c-5p
